Disease: pure red-cell aplasia
Species: Danio rerio
Database: Alliance of Genome Resources disease annotations
Description: A congenital hypoplastic anemia that is characterized by a normocytic normochromic anemia with severe reticulocytopenia and marked reduction or absence of erythroid precursors from the bone marrow.
Identifier: DOID:1340
Synonyms: erythrocyte aplasia; erythrocyte aplasias; primary red cell aplasia; red cell hypoplasia
Parent terms: is a congenital hypoplastic anemia
Child terms with annotated genes: Diamond-Blackfan anemia (34)
Evidence codes: IEA electronic annotation

Associated genes (6):
- hamp (hepcidin antimicrobial peptide): marker via orthology, IEA based on Hamp (Rno)
- mhc2d8.45b1 (major histocompatibility complex class II d8.45b1): implicated via orthology, IEA based on HLA-DQB1 (Hsa), HLA-DRB1 (Hsa)
- mhc2dab (major histocompatibility complex class II DAB gene): implicated via orthology, IEA based on HLA-DQB1 (Hsa), HLA-DRB1 (Hsa)
- mhc2dbb (major histocompatibility complex class II DBB gene): implicated via orthology, IEA based on HLA-DQB1 (Hsa), HLA-DRB1 (Hsa)
- mhc2dcb (major histocompatibility complex class II DCB gene): implicated via orthology, IEA based on HLA-DQB1 (Hsa), HLA-DRB1 (Hsa)
- mhc2dgb (major histocompatibility complex class II DGB gene): implicated via orthology, IEA based on HLA-DQB1 (Hsa), HLA-DRB1 (Hsa)

Further genes annotated to more specific terms (34):
zgc:114188 epoa rps27.1 rps24 rpl35 rpl27 rps26l epob rpl5a rps10 gh1 rps26 smtla rps19 smtlb klf1 flvcr1 rpl26 rps17 heatr3 rps7 rpl11 rps20 rpl15 rpl5b
tsr2 rpl8 rps15a rpsa rps28 rps29 rps27.2 rpl18 rpl35a
